Organism: Homo sapiens
Source: Harmonizome dataset HumanCyc Pathways
Set type: pathway
Association: protein-pathway associations from curated pathways
Measurement: association by literature curation

Genes (10):
ALDH3A1, MAOB, ALDH1B1, MAOA, ALDH3B1, ALDH2, SAT1, ALDH3B2, ALDH3A2, SAT2

Gene set: putrescine degradation III
Link: http://humancyc.org/HUMAN/NEW-IMAGE?type=PATHWAY&object=PWY-0
